Organism: Saccharomyces cerevisiae S288C
Source: Alliance of Genome Resources disease annotations
Further genes annotated only to more specific terms: 435
Evidence codes: IEA electronic annotation; ISS sequence or structural similarity

Associated genes (11):
- AQY3 (Aqy3p): implicated via orthology, IEA based on Aqp9 (Rno)
- COF1 (cofilin): marker via orthology, IEA based on Cfl1 (Rno)
- FOL2 (GTP cyclohydrolase I): implicated via orthology, IEA based on Gch1 (Rno)
- FPS1 (Fps1p): implicated via orthology, IEA based on Aqp9 (Rno)
- GTT2 (glutathione transferase GTT2): implicated via orthology, IEA based on GSTT1 (Hsa)
- HSC82 (Hsp90 family chaperone HSC82): marker via orthology, IEA based on Hsp90aa1 (Rno)
- HSP82 (Hsp90 family chaperone HSP82): marker via orthology, IEA based on Hsp90aa1 (Rno)
- KAR2 (Hsp70 family ATPase KAR2): marker via orthology, IEA based on Hspa5 (Rno)
- MIP1 (DNA-directed DNA polymerase gamma MIP1): implicated, ISS based on POLG (Hsa) PMID:24398692
- MYO1 (myosin 1): implicated via orthology, IEA based on MYH14 (Hsa)
- PDE2 (3',5'-cyclic-nucleotide phosphodiesterase PDE2): marker via orthology, IEA based on Pde4a (Rno), Pde4d (Rno) | implicated via orthology, IEA based on Pde4b (Rno)

Disease: peripheral nervous system disease
A nervous system disease that affects the peripheral nervous system.
Identifier: DOID:574
Synonyms: peripheral nerve disease; peripheral nerve diseases; peripheral nervous system diseases; Peripheral Nervous System Disorders; PNS (peripheral nervous system) diseases; PNS Disease
Parent terms: is a nervous system disease
Child terms with annotated genes: autoimmune disease of peripheral nervous system (5); mitochondrial DNA depletion syndrome 6 (1); leprosy (5); autonomic nervous system disease (12); mononeuropathy (33); peripheral nervous system neoplasm (15); polyneuropathy (15); neuritis (38); nerve compression syndrome (1); neuropathy (425); Inherited Peripheral Neuropathy (3); Amyloid Neuropathies (1); Congenital Pain Insensitivity (1); diabetic neuropathy (22)
